# RNA ligase (ATP) activity

Organism: Canis lupus familiaris
Source: Gene Ontology annotations
Aspect: molecular function
Evidence codes: IEA electronic annotation

Catalysis of the reaction: ATP + (ribonucleotide)n-3'-hydroxyl + 5'-phospho-(ribonucleotide)m = (ribonucleotide)n+m + AMP + diphosphate.

Genes annotated directly (2):
- RTCB (RNA 2',3'-cyclic phosphate and 5'-OH ligase): enables, IEA
- RLIG1 (RNA 5'-phosphate and 3'-OH ligase 1): enables, IEA

Identifier: GO:0003972
Parent terms: is a RNA ligase activity
